IARS2 (Homo sapiens): relations recorded in curated interaction databases

IARS2 interacts with AARS1 (HPRD) [PMID 16263121]; AARS2 (BioGRID) [PMID 31536960, 34079125]; ACAD9 (BioGRID) [PMID 32877691]; ACSM5 (IntAct/BioGRID) [PMID 28514442, 33961781]; ACTG1 (HPRD) [PMID 16263121]; ACTN1 (HPRD) [PMID 16263121]; ACTR3 (BioGRID) [PMID 34079125]; AGR2 (BioGRID) [PMID 30575818]; AIFM1 (IntAct/BioGRID) [PMID 29568061, 34079125]; AKAP1 (BioGRID) [PMID 34079125]; ALDH1B1 (BioGRID) [PMID 31536960]; ALDH2 (BioGRID) [PMID 31536960]; ALDOA (HPRD) [PMID 16263121]; APP (BioGRID) [PMID 21832049]; ARF6 (BioGRID) [PMID 34079125]; ARHGEF16 (BioGRID) [PMID 35831314]; ARL10 (BioGRID) [PMID 35844135]; ARL14 (BioGRID) [PMID 35844135]; ARMC5 (BioGRID) [PMID 35687106]; ASB8 (IntAct/BioGRID) [PMID 28514442, 33961781]; ASPM (IntAct/BioGRID) [PMID 28514442, 33961781]; ASS1 (BioGRID) [PMID 35271311]; ATAD3A (IntAct) [PMID 22453275]; ATG12 (BioGRID) [PMID 34079125]; AUH (BioGRID) [PMID 32877691].
IARS2 interacts with AURKAIP1 (IntAct/BioGRID) [PMID 29568061]; BBS1 (IntAct/BioGRID) [PMID 28514442, 33961781]; BCL2L14 (IntAct/BioGRID) [PMID 30833792]; BIRC3 (BioGRID) [PMID 30948266]; C1QBP (BioGRID) [PMID 32877691]; C8orf82 (BioGRID) [PMID 32877691]; CALD1 (BioGRID) [PMID 35271311]; CALU (BioGRID) [PMID 22939629]; CAPNS1 (BioGRID) [PMID 31536960]; CCDC90B (BioGRID) [PMID 32877691]; CCNF (BioGRID) [PMID 36114006]; CDH2 (BioGRID) [PMID 22939629]; CELF5 (IntAct/BioGRID) [PMID 28514442, 33961781]; CEP135 (IntAct) [PMID 35709258]; CFTR (IntAct) [PMID 36012204]; CHCHD1 (BioGRID) [PMID 32877691]; CHMP4C (BioGRID) [PMID 31586073]; CHORDC1 (IntAct/BioGRID) [PMID 26496610]; CLEC16A (BioGRID) [PMID 36538041]; CLIP1 (BioGRID) [PMID 34079125]; CLPB (BioGRID) [PMID 32877691]; CLPP (BioGRID) [PMID 31056398, 32628020]; COX14 (IntAct/BioGRID) [PMID 29568061]; COX15 (BioGRID) [PMID 32877691]; COX4I1 (IntAct/BioGRID) [PMID 29568061, 34079125].
IARS2 interacts with COX8A (BioGRID) [PMID 34079125]; CRYZ (BioGRID) [PMID 32877691]; CS (BioGRID) [PMID 32877691, 34079125]; CUL3 (BioGRID) [PMID 35563538]; DCTN2 (BioGRID) [PMID 34079125]; DDX11 (IntAct/BioGRID) [PMID 28514442, 33961781]; DERL1 (BioGRID) [PMID 34079125]; DHX30 (BioGRID) [PMID 32877691]; DHX40 (IntAct/BioGRID) [PMID 28514442, 33961781]; DIABLO (BioGRID) [PMID 31536960, 32877691]; DNA2 (BioGRID) [PMID 33961781]; DNAJA2 (BioGRID) [PMID 33957083]; DNAJA3 (BioGRID) [PMID 33957083]; DNAJC15 (BioGRID) [PMID 33957083]; DNAJC19 (BioGRID) [PMID 33957083]; DNAJC28 (BioGRID) [PMID 33957083]; DNAJC30 (BioGRID) [PMID 33957083]; DNAJC4 (BioGRID) [PMID 33957083]; DNAJC7 (BioGRID) [PMID 33957083]; DRG2 (BioGRID) [PMID 33957083]; ECSIT (IntAct/BioGRID) [PMID 24344204]; EEF2 (HPRD) [PMID 16263121]; EGFR (IntAct/BioGRID) [PMID 34591612]; EIF3H (HPRD) [PMID 16263121]; EIF3M (HPRD) [PMID 16263121].
IARS2 interacts with EPHA4 (IntAct/BioGRID) [PMID 28514442, 33961781]; EPHA7 (IntAct/BioGRID) [PMID 28514442]; ERCC6 (BioGRID) [PMID 31722399]; ESPL1 (IntAct/BioGRID) [PMID 28514442, 33961781]; EXD2 (BioGRID) [PMID 32877691]; EZH2 (BioGRID) [PMID 36517590]; FANCA (IntAct/BioGRID) [PMID 28514442]; FASN (HPRD) [PMID 16263121]; FASTKD2 (BioGRID) [PMID 32877691]; FASTKD3 (IntAct/BioGRID) [PMID 20869947, 32877691]; FASTKD5 (BioGRID) [PMID 32877691]; FERMT1 (BioGRID) [PMID 35831314]; FGFR3 (IntAct/BioGRID) [PMID 35384245]; FH (BioGRID) [PMID 31536960]; FHIP2B (IntAct) [PMID 34882091]; FKBP5 (BioGRID) [PMID 35271311]; FLNA (HPRD) [PMID 16263121]; FLOT1 (BioGRID) [PMID 34079125]; FOXM1 (IntAct) [PMID 25609649]; FOXS1 (IntAct/BioGRID) [PMID 25609649]; GAK (IntAct/BioGRID) [PMID 28514442, 33961781]; GAPDH (HPRD) [PMID 16263121]; GATD3 (BioGRID) [PMID 32877691]; GBF1 (BioGRID) [PMID 31519766]; GFAP (BioGRID) [PMID 34079125].
IARS2 interacts with GFM1 (BioGRID) [PMID 32877691]; GFM2 (BioGRID) [PMID 32877691]; GGA1 (BioGRID) [PMID 35831314]; GJA1 (BioGRID) [PMID 34079125]; GNAI2 (HPRD) [PMID 16263121]; GNB2 (BioGRID) [PMID 37689310]; GRPEL1 (BioGRID) [PMID 31536960]; GRSF1 (BioGRID) [PMID 26344197, 29395067, 32877691]; GSK3B (BioGRID) [PMID 30711629]; HEATR3 (BioGRID) [PMID 35271311]; HINT2 (BioGRID) [PMID 32877691]; HLA-B (IntAct) [PMID 17353931]; HNRNPH1 (BioGRID) [PMID 26344197]; HNRNPH2 (BioGRID) [PMID 26344197]; HNRNPH3 (BioGRID) [PMID 26344197]; HOOK3 (BioGRID) [PMID 28718761]; HSCB (IntAct/BioGRID) [PMID 28380382, 33957083]; HSD17B11 (BioGRID) [PMID 34079125]; HSFX1 (IntAct/BioGRID) [PMID 25036637]; HSFX2 (IntAct/BioGRID) [PMID 25036637]; HSP90AA1 (BioGRID) [PMID 16263121]; HSP90AB1 (IntAct/BioGRID/HPRD) [PMID 16263121]; HSPA1A (BioGRID/HPRD) [PMID 16263121, 32687490]; HSPA1B (BioGRID/HPRD) [PMID 16263121, 32687490]; HSPA7 (BioGRID) [PMID 32687490].
IARS2 interacts with HSPA9 (BioGRID) [PMID 33957083]; HSPB1 (IntAct/BioGRID) [PMID 25277244]; HSPD1 (IntAct/BioGRID) [PMID 29568061]; HSPH1 (HPRD) [PMID 16263121]; HTRA2 (IntAct/BioGRID) [PMID 31617661]; HYAL4 (BioGRID) [PMID 26344197]; IFT122 (IntAct/BioGRID) [PMID 28514442]; ILF2 (BioGRID) [PMID 22939629]; ILF3 (BioGRID) [PMID 22939629]; IMMP1L (IntAct/BioGRID) [PMID 31617661]; IMMP2L (IntAct/BioGRID) [PMID 31617661]; INS (BioGRID) [PMID 32457219]; IRF2 (IntAct/BioGRID) [PMID 30833792]; JUP (BioGRID) [PMID 22939629]; KIF14 (BioGRID) [PMID 31586073]; KLC4 (IntAct/BioGRID) [PMID 26496610]; LACTB (IntAct/BioGRID) [PMID 31617661]; LAMTOR1 (BioGRID) [PMID 34079125]; LDHA (HPRD) [PMID 16263121]; LONP1 (BioGRID) [PMID 32877691]; LRPPRC (BioGRID) [PMID 32877691]; LRRK2 (IntAct) [PMID 31046837]; LZTS2 (BioGRID) [PMID 29395067]; MALSU1 (BioGRID) [PMID 33961781]; MAPRE3 (BioGRID) [PMID 34079125].
IARS2 interacts with MATR3 (BioGRID) [PMID 22939629]; MBNL1 (IntAct/BioGRID) [PMID 28514442, 33961781]; MCU (BioGRID) [PMID 32877691]; MCUB (BioGRID) [PMID 32877691]; MCUR1 (BioGRID) [PMID 32877691]; MDH1 (HPRD) [PMID 16263121]; MDH2 (BioGRID) [PMID 32877691]; METTL15 (BioGRID) [PMID 32877691]; METTL17 (BioGRID) [PMID 32877691]; MGST3 (IntAct/BioGRID) [PMID 29568061]; MRM1 (BioGRID) [PMID 29568061]; MRPL11 (BioGRID) [PMID 32877691]; MRPL21 (IntAct/BioGRID) [PMID 28514442, 33961781]; MRPL58 (BioGRID) [PMID 32877691]; MRPS12 (BioGRID) [PMID 32877691]; MRPS26 (BioGRID) [PMID 32877691]; MRRF (BioGRID) [PMID 32877691]; MTERF3 (BioGRID) [PMID 32877691]; MTFMT (BioGRID) [PMID 32877691]; MTG1 (BioGRID) [PMID 32877691]; MTG2 (BioGRID) [PMID 32877691]; MTHFD1 (BioGRID/HPRD) [PMID 16263121, 22939629]; MTIF2 (BioGRID) [PMID 32877691]; MTIF3 (BioGRID) [PMID 32877691]; MTNAP1 (BioGRID) [PMID 32877691].
IARS2 interacts with MTO1 (IntAct/BioGRID) [PMID 28514442, 33961781]; MTRES1 (BioGRID) [PMID 32877691]; MTRF1 (BioGRID) [PMID 32877691]; MTRF1L (BioGRID) [PMID 32877691]; MTRFR (BioGRID) [PMID 32877691]; MVB12A (BioGRID) [PMID 35831314]; MYG1 (HPRD) [PMID 16263121]; MYH9 (BioGRID/HPRD) [PMID 16263121, 35271311]; NAA38 (BioGRID) [PMID 33961781]; NAA40 (BioGRID) [PMID 33916271]; NANS (HPRD) [PMID 16263121]; NARS1 (BioGRID) [PMID 35831314]; NARS2 (BioGRID) [PMID 35831314]; NDUFS7 (IntAct/BioGRID) [PMID 28514442, 33961781]; NEURL4 (IntAct) [PMID 29426014]; NGRN (BioGRID) [PMID 32877691]; NT5C3A (IntAct/BioGRID) [PMID 30833792]; NTRK1 (BioGRID) [PMID 25921289]; NUMA1 (HPRD) [PMID 16263121]; OMA1 (IntAct/BioGRID) [PMID 31617661]; OTC (BioGRID) [PMID 32877691]; PAFAH2 (BioGRID) [PMID 31536960]; PANX1 (BioGRID) [PMID 34079125]; PARD6B (IntAct/BioGRID) [PMID 26496610]; PARL (IntAct/BioGRID) [PMID 31617661].
IARS2 interacts with PDHA1 (BioGRID) [PMID 34079125]; PDK1 (IntAct/BioGRID) [PMID 29568061]; PEX3 (BioGRID) [PMID 34079125]; PFDN4 (BioGRID) [PMID 31536960]; PFDN5 (BioGRID) [PMID 33961781]; PGK1 (HPRD) [PMID 16263121]; PHB2 (BioGRID) [PMID 34079125]; PINK1 (BioGRID) [PMID 31300519]; PKM (HPRD) [PMID 16263121]; PLEKHA4 (BioGRID) [PMID 31091453]; PLGRKT (IntAct/BioGRID) [PMID 29568061]; PMPCA (BioGRID) [PMID 32877691]; PMPCB (BioGRID) [PMID 32877691]; POC5 (IntAct/BioGRID) [PMID 26638075]; PPT2 (BioGRID) [PMID 22939629]; PRKDC (HPRD) [PMID 16263121]; PRKN (BioGRID) [PMID 35256949, 35509820]; PRPH (BioGRID) [PMID 34079125]; PSAT1 (HPRD) [PMID 16263121]; PSMB5 (HPRD) [PMID 16263121]; PTRH2 (BioGRID) [PMID 29568061]; QPRT (BioGRID) [PMID 31536960]; RAD23A (BioGRID) [PMID 31536960]; RAF1 (IntAct/BioGRID) [PMID 31980649]; RBM47 (BioGRID) [PMID 29395067].
IARS2 interacts with RER1 (BioGRID) [PMID 35271311]; RHOG (BioGRID) [PMID 31871319]; RMND1 (BioGRID) [PMID 32877691]; RNASEH2A (IntAct/BioGRID) [PMID 26496610]; RNF126 (BioGRID) [PMID 26508657]; RPL5 (HPRD) [PMID 16263121]; RPL7 (HPRD) [PMID 16263121]; RPLP0 (HPRD) [PMID 16263121]; RPS3A (HPRD) [PMID 16263121]; RPS4X (HPRD) [PMID 16263121]; RPS6 (HPRD) [PMID 16263121]; RPSA (HPRD) [PMID 16263121]; RPUSD3 (BioGRID) [PMID 32877691]; RPUSD4 (BioGRID) [PMID 32877691]; SCO1 (IntAct/BioGRID) [PMID 29568061]; SERF2 (HPRD) [PMID 16263121]; SFXN1 (IntAct/BioGRID) [PMID 29568061, 34079125]; SIRT4 (IntAct) [PMID 25525879]; SIRT7 (BioGRID) [PMID 22586326]; SLIRP (BioGRID) [PMID 32877691]; SMG8 (IntAct/BioGRID) [PMID 28514442, 33961781]; SMU1 (BioGRID) [PMID 37689310]; SNRPA (IntAct/BioGRID) [PMID 30021884]; SOCS6 (BioGRID) [PMID 28883622]; SPRTN (BioGRID) [PMID 33567341].
IARS2 interacts with SPTAN1 (HPRD) [PMID 16263121]; SQSTM1 (BioGRID) [PMID 34079125]; SSBP1 (BioGRID) [PMID 32877691]; STAT2 (IntAct/BioGRID) [PMID 28514442, 33961781]; STK11 (IntAct/BioGRID) [PMID 34591612]; SURF1 (BioGRID) [PMID 32877691]; TACO1 (BioGRID) [PMID 32877691]; TBRG4 (BioGRID) [PMID 32877691]; TCP1 (HPRD) [PMID 16263121]; TEFM (BioGRID) [PMID 32877691]; TFAM (BioGRID) [PMID 32877691]; TMEM25 (IntAct/BioGRID) [PMID 26186194, 28514442, 33961781]; TMEM70 (IntAct/BioGRID) [PMID 28514442, 32877691]; TNFRSF10A (IntAct/BioGRID) [PMID 30833792]; TOMM20 (IntAct/BioGRID) [PMID 29568061]; TP53 (BioGRID) [PMID 32807901]; TPM3 (HPRD) [PMID 16263121]; TRAP1 (BioGRID) [PMID 34079125]; TRIM28 (BioGRID) [PMID 29955894]; TRIM33 (BioGRID) [PMID 36261009]; TRIM67 (BioGRID) [PMID 36215168]; TRMT61B (IntAct/BioGRID) [PMID 29568061]; TRUB2 (BioGRID) [PMID 32877691]; TSFM (BioGRID) [PMID 32877691]; TUFM (BioGRID) [PMID 22939629, 32877691].
IARS2 interacts with UBA1 (BioGRID/HPRD) [PMID 16263121, 31536960]; UFL1 (BioGRID) [PMID 32807901]; UGGT1 (IntAct/BioGRID) [PMID 26496610]; UNK (BioGRID) [PMID 29395067]; UQCRFS1 (BioGRID) [PMID 33961781]; VBP1 (BioGRID) [PMID 31536960]; VWA8 (BioGRID) [PMID 32877691]; WDR62 (IntAct/BioGRID) [PMID 26496610]; XPO1 (HPRD) [PMID 16263121]; YARS2 (BioGRID) [PMID 33961781]; YBEY (IntAct/BioGRID) [PMID 28514442, 33961781]; YWHAE (BioGRID) [PMID 31536960]; YWHAG (BioGRID) [PMID 31536960]; YWHAH (BioGRID) [PMID 31536960]; YWHAQ (BioGRID) [PMID 15161933]; ZDHHC5 (IntAct) [PMID 31402609]; ZRANB1 (BioGRID) [PMID 35944360].